GO term: Gemini of Cajal bodies
Species: Canis lupus familiaris
Database: Gene Ontology annotations
Description: Nuclear bodies frequently found near or associated with Cajal bodies (also called coiled bodies or CBs). Gemini of coiled bodies, or 'gems', are similar in size and shape to CBs, and often indistinguishable under the microscope. Unlike CBs, gems do not contain small nuclear ribonucleoproteins (snRNPs); they contain a protein called survivor of motor neurons (SMN) whose function relates to snRNP biogenesis. Gems are believed to assist CBs in snRNP biogenesis, and to play a role in the etiology of spinal muscular atrophy (SMA).
Identifier: GO:0097504
Synonyms: Gemini of coiled bodies; Gems
Parent terms: is a nuclear body
Aspect: cellular component
Evidence codes: IBA biological aspect of ancestor; IEA electronic annotation; ISS sequence or structural similarity

Genes annotated directly (1):
- SMN (survival motor neuron): located in, IEA; ISS | is active in, IBA

Genes annotated directly: located in, IEA (8):
DDX20, GEMIN2, GEMIN5, GEMIN6, GEMIN7, HABP4, NPAT, ZPR1
